Compounds and their targets, Probes & Drugs
Organism: Homo sapiens
Each line gives the genes, then the name.

ACHE (biochemical pActivity 9.41) -> PD218583
ACHE (biochemical pActivity 9.48); BCHE (biochemical pActivity 5.14) -> ICOPEZIL
ACHE (biochemical pActivity 9.49); BCHE (biochemical pActivity 6.92) -> huprine X
ACHE (biochemical pActivity 9.65); BCHE (biochemical pActivity 9.14) -> PD090247
ACHE (biochemical pActivity 9.75); BCHE (biochemical pActivity 9.14) -> PD007462
ACHE (cellular pActivity 5.25); HRH2 (antagonist; drug target) -> NIZATIDINE
ACHE (cellular pActivity 5.6); CNR1 (cellular pActivity 7.74) -> PD090283
ACHE (cellular pActivity 5.77) -> FOXO1-IN-3
ACHE (cellular pActivity 5.9); CNR1 (cellular pActivity 7.63) -> PD089724
ACHE (cellular pActivity 6.0); CNR1 (cellular pActivity 7.34) -> PD089730
ACHE (covalent) -> PD135650
ACHE (covalent) -> PD135652
ACHE (covalent) -> PD135660
ACHE (covalent) -> PD135661
ACHE (covalent) -> PD135663
ACHE (covalent) -> PD135668
ACHE (covalent) -> PD135927
ACHE (covalent) -> PD135929
ACHE (covalent) -> PD135933
ACHE (covalent) -> PD135935
ACHE (covalent) -> PD135939
ACHE (covalent) -> PD135940
ACHE (covalent) -> PD135941
ACHE (covalent) -> PD135944
ACHE (covalent) -> PD135948
ACHE (covalent) -> PD135951
ACHE (covalent) -> PD135964
ACHE (covalent) -> PD139508
ACHE (covalent) -> PD139510
ACHE (covalent) -> PD139512
ACHE (covalent) -> PD139513
ACHE (covalent) -> PD139514
ACHE (covalent) -> PD139520
ACHE (covalent) -> PD139905
ACHE (covalent) -> PD139906
ACHE (covalent) -> PD139907
ACHE (covalent) -> PD139908
ACHE (covalent) -> PD139909
ACHE (covalent) -> PD139910
ACHE (covalent) -> PD139911
